Organism: Saccharomyces cerevisiae S288C
Source: Saccharomyces Genome Database phenotype annotations

Genes whose perturbation gives this phenotype (1):
- BXI1 (Bxi1p): null, classical genetics, glycerol carbon source PMID:21673659

Phenotype: chronological lifespan: increased (glycerol)
Parent terms: is a chronological lifespan: increased
